Organism: Homo sapiens
Source: Harmonizome dataset DISEASES Text-mining Gene-Disease Association Evidence Scores
Set type: disease
Association: gene-disease associations from automated text-mining of biomedical literature
Measurement: association by text-mining

Genes (192):
CA8, ITPKC, CRP, PTCRA, CD4, S100A12, ITGAE, TNF, CD79A, ALB, FOXP3, IL6, FCGR2A, PELI1, VWA7, CNPY4, BLK, MLN, MMP9, SNX24, CCL3L1, IL10, CD209, CD86, PPP1R14C,
SELE, TRAFD1, CCL2, NAALADL2, CCR2, MPO, ICAM1, CD40, S100Z, CD69, HSPD1, LNX1, CCL21, GOT2, GOT1, ITGAM, HLA-DOB, SULT4A1, CD180, CCR7, S100A9, FAM167A, RAB4B, IL2RA, KCNN2,
BAG6, MMP3, FCGR2B, SELL, IL1B, CX3CR1, IL18, PRTN3, AGER, CSMD3, TLR4, TLR2, ITGAL, TIMP1, RPS8, CMAHP, CAMK2D, RETN, TNNI3, BATF3, CLEC5A, SCD5, MYD88, CDK5RAP3, CD47,
HLA-DRB3, IL21R, CCR5, IL4, ABHD16A, ELANE, PLAT, GRIN3A, ELP2, VEGFD, NFAT5, S100A13, COPB2, TCTA, ADM, ACKR3, LTBR, EHD1, VCAM1, SP140, CD177, ACE, CLEC4C, FCGR1A, ERAP1,
LY96, TSPO, SLC11A1, SPEG, IL12B, CD84, MMP24, IL1A, CD5L, USP6, CD80, PMF1, CXCL13, CXCL10, CD1C, BET1, CD19, CASP3, MIF, CCL22, MADCAM1, TNFRSF1B, SIRPA, CD276, VIPR2,
CTLA4, TGFBR2, TPTE, HNRNPL, CLMP, MICA, S100A6, TNFSF13B, PRRC2A, FSTL1, TLR9, NOD1, HLA-B, HLA-C, HMOX1, IFITM3, GGT1, MMP2, MMP12, F3, TBX21, AMT, APOA1, SEPTIN1, MSH5,
MN1, PLS3, BHLHE41, IL2, MMP28, F8, TAB1, CEACAM1, TPH2, C1QB, SERPINA3, ULBP1, ICAM3, OPCML, TNFRSF18, CSMD1, BTNL2, CD83, B2M, CD40LG, CD14, REV3L, GATA3, LTA, SELP,
ZFHX3, TIMP2, PRF1, TLR5, NAAA, SNORA29, PCP2, VWF, HSPA1L, LAT, NTM, MMP26, PDCD1LG2, CD5, SMAD3, HMGB1, RETNLB

Gene list: kawasaki disease
A lymphadenitis characterized by swelling of cervical lymph nodes in infants and young children and inflammation of medium-sized blood vessels located_in body, has_symptom fever, has_symptom congestion of ocular conjunctivae, has_symptom reddening of lips, has_symptom reddening of oral cavity, has_symptom protuberance of tongue papillae and has_symptom edema of extremities. (Human Disease Ontology, DOID_13378)
